Organism: Homo sapiens
Source: GeneSigDB
Tissue: Pancreas
Study organism: Human
Platform: APPLERA
Source paper: PMID 17414055, Table31

Genes (56):
- ADCY4 (adenylate cyclase 4)
- SHTN1 (shootin 1)
- HCN1 (hyperpolarization activated cyclic nucleotide gated potassium channel 1)
- SOX17 (SRY-box transcription factor 17)
- AKAP12 (A-kinase anchoring protein 12)
- MICU3 (mitochondrial calcium uptake 3)
- CRLF1 (cytokine receptor like factor 1)
- HSPA12A (heat shock protein family A (Hsp70) member 12A)
- RHOJ (ras homolog family member J)
- CTNNB1 (catenin beta 1)
- ATF3 (activating transcription factor 3)
- GHR (growth hormone receptor)
- CAVIN2 (caveolae associated protein 2)
- JUN (Jun proto-oncogene, AP-1 transcription factor subunit)
- DZIP1L (DAZ interacting zinc finger protein 1 like)
- EEPD1 (endonuclease/exonuclease/phosphatase family domain containing 1)
- A4GNT (alpha-1,4-N-acetylglucosaminyltransferase)
- PCDHB7 (protocadherin beta 7)
- BOC (BOC cell adhesion associated, oncogene regulated)
- NFKBIA (NFKB inhibitor alpha)
- FHL1 (four and a half LIM domains 1)
- EFHD1 (EF-hand domain family member D1)
- RCAN2 (regulator of calcineurin 2)
- SLCO2A1 (solute carrier organic anion transporter family member 2A1)
- POMT2 (protein O-mannosyltransferase 2)
- KCNC4 (potassium voltage-gated channel subfamily C member 4)
- CRYAB (crystallin alpha B)
- AMOTL1 (angiomotin like 1)
- IL6ST (interleukin 6 cytokine family signal transducer)
- JAM2 (junctional adhesion molecule 2)
- EGR2 (early growth response 2)
- KAT6B (lysine acetyltransferase 6B)
- CEP112 (centrosomal protein 112)
- EGR1 (early growth response 1)
- SPINK1 (serine peptidase inhibitor Kazal type 1)
- MAP3K8 (mitogen-activated protein kinase kinase kinase 8)
- PLCB4 (phospholipase C beta 4)
- SPRY2 (sprouty RTK signaling antagonist 2)
- TICAM1 (TIR domain containing adaptor molecule 1)
- SLIT2 (slit guidance ligand 2)
- TNXB (tenascin XB)
- SLIT3 (slit guidance ligand 3)
- MROH8 (maestro heat like repeat family member 8)
- ABCA8 (ATP binding cassette subfamily A member 8)
- PHLDB2 (pleckstrin homology like domain family B member 2)
- TNS2 (tensin 2)
- LGI4 (leucine rich repeat LGI family member 4)
- SEPTIN4 (septin 4)
- NLGN3 (neuroligin 3)
- SSUH2 (ssu-2 homolog)
- CCL26 (C-C motif chemokine ligand 26)
- ZDHHC11 (zDHHC palmitoyltransferase 11)
- ZNF542P (zinc finger protein 542, pseudogene)
- TLN2 (talin 2)
- ZNF610 (zinc finger protein 610)
- CDH19 (cadherin 19)

Signature: pancreas_Kim07_59genes
TABLE 3. Underexpressed Genes in pancreas Cancer With Lymph Node Metastasis
